# Pou2f1 (POU domain, class 2, transcription factor 1)

Organism: Mus musculus
Source: RegNetwork

Targets (2521):
Mir432, Efr3a, Pitpnm2, Gm10649, Jag2, Lcorl, B130024G19Rik, mmu-miR-741-3p, Or10a4, mmu-miR-1957a, Rcan2, Aqp9, mmu-let-7e-3p, Capn9, Eva1a, 1700058G18Rik, mmu-miR-181d-5p, Angpt1, Adgrb3, Traf3ip2, mmu-miR-1982-5p, Atp6v0a2, Fbxo40, mmu-miR-15a-3p, mmu-miR-5129-5p,
mmu-miR-195a-5p, Mir690, mmu-let-7g-5p, Slc38a8, mmu-miR-297a-3p, Arl2bp, Nxf7, Cnfn, Hoxa9, Mir1899, Ano1, Rnf25, mmu-miR-301b-3p, Pnpla3, Zfc3h1, Kbtbd3, mmu-miR-299a-5p, Dlg3, Scn11a, mmu-miR-143-5p, Nhsl1, Rp1, Neurog1, Aars2, Bcas3os1,
Lrrfip2, Mir704, Vsnl1, Mrpl32, Tox, Ankrd6, Vcl, Mir449c, Mir5104, Rspo3, mmu-miR-3092-3p, LOC100861851, Wsb1, Cnih2, Hspa14, mmu-miR-149-3p, Gabrb3, mmu-miR-3061-3p, Or4p20, Tshb, Pou5f2, mmu-miR-376c-5p, mmu-miR-1839-5p, mmu-miR-124-5p, Cfap20dc,
mmu-miR-188-5p, mmu-miR-92a-3p, mmu-miR-150-5p, Myt1l, mmu-miR-182-3p, mmu-miR-875-5p, 1700120E14Rik, Uqcrq, Homer2, Eid3, Irf9, mmu-miR-1982.2-3p, mmu-miR-465b-5p, Kcnmb2, Pyy, mmu-miR-1843b-5p, C1ql3, Pdzrn4, Mir5114, Palmd, mmu-miR-669a-3p, Axin2, Lbr, Mir6387, mmu-miR-465c-3p,
Rps4l, Mir5110, Mir1902, mmu-miR-18b-3p, Ssh2, AI464131, Hoxa6, mmu-miR-141-5p, Pcsk2, mmu-miR-34b-5p, mmu-miR-5625-3p, mmu-miR-493-3p, mmu-miR-551b-5p, Gpc3, Gnas, Snord47, mmu-miR-509-5p, mmu-miR-3094-3p, Ralgps1, Pde4dip, Mir136, mmu-miR-34b-3p, G530011O06Rik, Pcdha3, Mageb3,
mmu-miR-20a-3p, Pou2af1, Pdgfrb, mmu-miR-3075-3p, mmu-miR-96-3p, Rlf, mmu-miR-1b-5p, mmu-miR-32-3p, Fiz1, Coq10a, Dad1, Neurod6, mmu-miR-654-5p, 1500015L24Rik, mmu-miR-129-1-3p, mmu-miR-10a-3p, mmu-miR-5615-3p, Meis1, Shtn1, mmu-miR-92a-1-5p, Stk33, Sesn2, Rin2, Krt32, C1qtnf9,
mmu-miR-669m-3p, mmu-miR-3095-5p, mmu-miR-3081-3p, Hmgb2, Kpna3, N4bp2l1, Gsx1, Ube2l6, Nrgn, Mir6342, mmu-miR-5621-5p, Hormad2, Phtf1, mmu-miR-877-5p, a, Ofcc1, E130317F20Rik, Mn1, Gnal, mmu-miR-448-5p, mmu-miR-503-5p, mmu-miR-201-5p, Slc10a5, Pdcd10, Mir1971,
Or5h26, 2310043L19Rik, Tex56, mmu-miR-138-5p, mmu-miR-101a-3p, Mir195b, mmu-miR-3069-5p, mmu-miR-210-3p, 1700111N16Rik, Mrpl44, Gm5148, mmu-miR-497-3p, Mir6388, Slc25a12, Srrm4, Nr2f2, Mir9-2, Ndfip1, mmu-miR-363-5p, Lrch4, S100g, Kank4, Tmcc3, Lrrtm3, Angptl8,
mmu-let-7f-5p, Tmed10, mmu-miR-676-3p, mmu-miR-3083-5p, Mir6341, Olfm4, Ptprtos, mmu-miR-32-5p, Gm16294, mmu-miR-5627-5p, Sar1b, Mir5097, Mir6381, mmu-miR-99b-3p, LOC434412, Kcna5, H2bc6, mmu-miR-351-5p, Hdx, mmu-miR-200b-3p, Klrk1, Daxx, Pldi, mmu-miR-376a-3p, mmu-miR-144-3p,
AI504432, 4933417E11Rik, Mir1946b, mmu-miR-31-5p, Myc, mmu-let-7a-2-3p, Nkg7, Casp3, Tnfaip2, Epha7, Mir5100, Smarcd2, Dab1, Mtus1, Igsf21, Irx3, Enpep, Mir6405, Gnat1, Nrxn3, Tmem126b, mmu-miR-346-5p, mmu-miR-5623-3p, Ttc23, mmu-miR-3108-3p,
Rffl, mmu-miR-467a-5p, Naa15, Lox, Igip, mmu-miR-344e-3p, Lrp6, Pou2f1, mmu-miR-206-3p, mmu-miR-106a-3p, Mir105, 4931440J10Rik, mmu-miR-1940, mmu-miR-148a-5p, Cryzl1, 4930502A04Rik, mmu-miR-365-3p, Tas2r118, Mir16-2, mmu-miR-615-5p, mmu-miR-1306-5p, Taar3, Nell1, 1700057H15Rik, mmu-miR-667-3p,
mmu-miR-341-5p, Abhd6, mmu-miR-325-3p, mmu-miR-466l-3p, C330024C12Rik, BB557941, Dok3, mmu-miR-883a-5p, Srm, mmu-miR-182-5p, mmu-miR-669k-5p, mmu-miR-328-3p, Ildr2, Hoxa4, mmu-miR-200a-5p, Mir681, mmu-miR-33-3p, Eda2r, Id1, Cacna1g, Tfg, mmu-miR-7a-2-3p, Rbm15b, Sox3, mmu-miR-654-3p,
Zfp36l1, Kansl1l, mmu-miR-149-5p, Slc35a4, Gsk3b, C4a, mmu-miR-33-5p, Trpm1, Btbd8, Twnk, Mir703, Omd, Garin1b, Mtf1, mmu-miR-874-5p, Sema6d, Nfs1, Mir434, Kdm5a, B930092H01Rik, Lsm6, Acvr1, Tnmd, mmu-miR-3065-5p, Rtp1,
Shc1, Srsf11, Rftn2, Sp9, Gcm1, mmu-miR-1930-3p, Lrfn5, mmu-miR-3106-5p, mmu-miR-374c-5p, Trim13, mmu-miR-592-3p, Agbl2, Mir466q, Jund, Dhx35, Mir486, H2bc1, 9030404E10Rik, Tal2, Dpysl4, 4930581F22Rik, Desi1, Kcnip4, mmu-let-7c-2-3p, mmu-miR-125b-1-3p,
mmu-miR-879-3p, Smad2, Stimate, D130009I18Rik, Sash1, mmu-miR-378a-3p, Slc38a6, mmu-miR-491-5p, C1qc, Phox2b, Hpn, Glce, Pipox, mmu-miR-302d-5p, mmu-miR-124-3p, Ankrd66, Or52h2, Tmt1a, Ncoa5, Tas1r2, Mir5130, Setd5, Rad51ap2, Arhgef38, Or51e2,
Pcdhb6, Ngfr, Pced1a, Lurap1l, mmu-miR-3100-5p, mmu-miR-1186a, Lrrc42, Mir6386, Manf, mmu-miR-465a-5p, mmu-miR-20a-5p, mmu-miR-3108-5p, Mir691, Serpina9, Atl1, 4930413F20Rik, mmu-miR-684, Bhlha15, 4930432J09Rik, Mir3079, Rom1, Ubl4b, Ltbp1, Trip4, Prickle2,
mmu-miR-128-3p, Lpin2, Nlgn3, AI836003, mmu-miR-183-3p, mmu-miR-341-3p, Efs, Cnot9, Mirlet7a-2, 1700034H15Rik, Prmt2ip, Pou2af3, Ttll10, Fcer2a, mmu-miR-467d-3p, Kcnk13, 4933433H22Rik, Or6p1, mmu-miR-9-5p, Gna13, Hoxa13, Ccdc125, mmu-miR-196a-5p, Hivep3, C1qtnf1,
mmu-miR-145a-3p, Hao2, Ctse, Pkd2l2, Arhgap15os, Gse1, 4921511C10Rik, Ecm2, Lancl1, Rpp21, Drc2, mmu-miR-15b-3p, Gcnt1, mmu-miR-195a-3p, mmu-miR-1968-3p, Zmiz2, Mir18b, mmu-miR-1897-5p, mmu-miR-190a-5p, Cd99l2, mmu-miR-468-3p, Npvf, Alx1, mmu-miR-194-5p, Scnm1,
Sugp2, mmu-miR-872-5p, Psma4, mmu-miR-760-3p, Mir127, Mccc2, Rmi1, mmu-miR-1929-5p, Epha8, Sntb2, mmu-miR-1298-5p, Apoa2, mmu-miR-376c-3p, mmu-miR-23a-5p, Leap2, mmu-miR-135a-2-3p, Mir6413, mmu-miR-30d-3p, Ptpn6, 2900060B14Rik, Med30, C4b, Gm5089, Lpar4, Coq3,
Rad1, Zfp35, mmu-miR-302a-3p, Nos2, mmu-miR-1298-3p, mmu-miR-103-1-5p, Snora34, Tmem178, Rufy3, mmu-miR-3471, mmu-miR-297c-3p, mmu-miR-5117-3p, Mir3108, 2810049E08Rik, Hoxc5, Zhx2, Gadd45a, Rad17, Mdm2, Krtap7-1, Mir431, Tle4, Mir6359, Nipal1, 8030442B05Rik,
mmu-miR-3072-5p, Hoxc12, AA536875, Sbno1, mmu-miR-544-5p, Mir18, Igdcc3, Mir6236, Mir6397, Satb1, mmu-miR-511-5p, Tmco5b, Rbmxl1, Or1j1, Ezr, Pacrg, Fer, 2410004I01Rik, mmu-miR-19b-3p, mmu-let-7i-5p, mmu-let-7g-3p, Mir3966, Ssbp3, Or4c35, Atp13a4,
Frmd5, mmu-miR-449b, mmu-miR-467c-3p, Bfsp2, 2610035D17Rik, Ppp2r2b, mmu-miR-433-5p, Pde6d, Calhm4, Aqp11, Mir196a-2, mmu-miR-5105, Nuggc, 4930483O08Rik, Arhgap21, Cckbr, Vwc2, Mir5119, Mir378d, Eif5a2, 5031425E22Rik, Zfp862-ps, Cacng5, Rnf44, Arpp21,
mmu-miR-466a-5p, Ndst4, Dck, mmu-miR-188-3p, mmu-miR-3088-5p, Skor1, mmu-miR-3068-3p, 1700010K23Rik, Zfp608, mmu-miR-449c-3p, mmu-miR-582-5p, Tgfb1i1, mmu-miR-3112-5p, Gm5468, Slc10a2, Mir15b, Nr2e1, mmu-miR-1251-5p, Or11n2, 4930487H11Rik, mmu-miR-1247-3p, Prdm5, Aqp2, Mir5116, mmu-miR-676-5p,
mmu-miR-5625-5p, Ppm1l, Arb2a, Mir6419, mmu-miR-107-3p, mmu-miR-450a-2-3p, Mrps16, Bmp2, Gnao1, Cpb1, Polr3f, Fam50b, Adamts6, Hsph1, 9230105E05Rik, Bin3, mmu-miR-141-3p, mmu-miR-30b-3p, Acp3, Lemd1, mmu-miR-107-5p, Itprid1, Adam18, Mir5136, Mir6350,
Pax6, Cngb1, Mir210, Csn2, Irx2, Dennd4b, Egln3, Mir3963, Plxdc2, Fermt1, mmu-miR-300-5p, mmu-miR-206-5p, Hmgb3, Rnf128, Gm8179, mmu-miR-669c-5p, Wiz, mmu-miR-743a-3p, mmu-miR-23a-3p, Esrrg, Klhl2, Skida1, mmu-miR-218-2-3p, Wasf2, Snrpb,
Trmt112, Mir6384, Mir2137, Robo2, Vcpkmt, mmu-miR-302c-5p, mmu-miR-1948-3p, Ebf3, Fign, Mir1927, Dcaf12l2, Il1bos, mmu-miR-186-3p, Gm5820, Cacnb2, mmu-miR-375-3p, Mir721, Gm3230, Ndp, Impg1, Spen, Tcf20, B3gat1, mmu-miR-429-5p, Mir207,
Lrrc19, Mir21b, Tbc1d31, Or1s2, Tnfrsf8, Stim2, mmu-miR-344-3p, mmu-miR-322-5p, Sash3, Fbxl19, Mro, Zic1, Mir135a-2, Nek11, Pcdhgb8, mmu-miR-146b-3p, 0610040F04Rik, Zfp185, Alk, Smad5, Mir6407, Tarbp2, Tac2, Zfp703, Mir6344,
mmu-miR-3113-5p, Siah3, mmu-miR-1894-5p, Ncam1, Or6n1, mmu-miR-302b-3p, Cited1, 4930428E07Rik, mmu-miR-490-3p, mmu-miR-653-3p, mmu-miR-302b-5p, Arhgef2, Hmx3, mmu-miR-467c-5p, mmu-miR-3067-5p, Vangl1, mmu-miR-204-5p, mmu-miR-130b-3p, mmu-let-7a-5p, mmu-miR-103-2-5p, mmu-miR-133b-3p, Kprp, Hoxb6, Krt28, Eci1,
mmu-miR-184-5p, Pbx3, Pcdha7, mmu-miR-489-5p, Fam50a, Nkapl, 4931430N09Rik, Ermn, Lrrtm4, Apof, Grik2, Gng5, Lin7a, 4930555B11Rik, Gm10637, Lyrm9, mmu-miR-5117-5p, Pcdha5, Capza1, Gfy, mmu-miR-190b-3p, Mir697, mmu-miR-344e-5p, Cyp26a1, Foxa1,
Ep300, Gdpd1, Hepacam, mmu-miR-3101-3p, Mecom, mmu-miR-92a-2-5p, Dmac2, Mir5125, mmu-miR-200a-3p, Rtl3, Gm10336, Fabp3, mmu-miR-547-5p, Hs6st2, Abp1, Rassf1, Itsn1, Ppm1j, Cnot1, Mir6395, mmu-miR-879-5p, A930012L18Rik, Irx5, Timm8a1, Prox2,
Mir1955, Garre1, Map3k4, Irx1, Zmynd10, Mir466j, Mir1967, Gm4285, mmu-miR-3113-3p, mmu-miR-802-3p, Mri1, Smim17, 4930583P06Rik, Nmnat2, Wipf1, Pth2, Exoc1l, Lemd2, Slurp1, Synj1, Camk2n1, mmu-miR-30d-5p, Aup1, mmu-miR-452-3p, Prkg1,
mmu-miR-3077-5p, Mir6415, mmu-miR-320-5p, Mir5103, Gm15663, mmu-miR-455-3p, Rph3a, mmu-miR-187-3p, Mir6348, H3f5, Atp1b4, mmu-miR-742-3p, mmu-miR-450a-5p, H2bc14, Mir6367, Ccdc159, mmu-miR-669m-5p, mmu-miR-450b-3p, mmu-miR-344-5p, Kank3, mmu-let-7a-1-3p, mmu-miR-411-5p, Fam53b, Nxph1, 4930543E12Rik,
Tamm41, Dtx3, Runx1t1, Bcl2a1b, Fgf4, mmu-miR-1943-3p, mmu-miR-876-5p, mmu-miR-670-5p, Entpd1, Mir6336, mmu-miR-224-3p, mmu-miR-19b-1-5p, Or2h2c, Adprs, Bud13, mmu-miR-434-3p, Tc2n, Srcin1, Mir1970, Hrct1, Cenatac, Pofut1, Vamp3, Gm2109, Sox6,
H2bc18, Rp2, Tbxas1, mmu-miR-184-3p, Per3, mmu-miR-144-5p, mmu-miR-3095-3p, Atf7ip, Adrb3, Trps1, Rag2, Mir669i, mmu-miR-3085-3p, mmu-miR-744-3p, Mir1251, Or2w2, mmu-miR-466l-5p, Lrrc38, AI854517, mmu-miR-547-3p, mmu-miR-466g, mmu-miR-3068-5p, mmu-miR-1196-5p, Tmem100, Rbm4b,
4933407E24Rik, Rnf38, Smpd3, Rabgap1l, Cntn1, Mir678, mmu-miR-134-3p, P3h3, Ranbp3l, Crygb, Adamts9, Rpe, Rnu12, Mir1928, Atxn1, mmu-miR-491-3p, C530005A16Rik, mmu-miR-344h-3p, Mid2, Jade1, Aff2, Lnx1, Tfap4, Snrpd2, mmu-miR-365-2-5p,
Stk35os1, Tuba1a, Arid1a, mmu-miR-3093-5p, Nkain2, mmu-miR-21a-3p, Magee2, Mir615, mmu-miR-370-3p, Chrm5, Unc79, 1810010H24Rik, Prkar1b, Rap2b, Sgsm2, Mir6538, Mfsd11, mmu-miR-344d-1-5p, mmu-miR-1224-3p, Krtap6-6, Cstf2t, Usp37, Foxp2, Nek10, Gm13497,
mmu-miR-1964-3p, Sema3e, Mab21l2, Trim45, Kcnj5, mmu-miR-3063-5p, mmu-miR-6392-5p, Cga, Mir1897, Erich3, Fsbp, mmu-miR-24-2-5p, mmu-miR-26b-5p, mmu-miR-138-1-3p, Dbx1, Fndc1, Dleu2, Sema3a, Cbln1os, mmu-miR-351-3p, Pcdhgb6, Mir6541, Nfia, Add3, Cplx3,
mmu-miR-3059-3p, Mir1954, Ebf2, Prpf40a, mmu-miR-466a-3p, Stoml2, C030029H02Rik, Map2k5, mmu-miR-669o-3p, Mir433, Or52s1b, mmu-miR-466i-5p, mmu-miR-3102-3p, mmu-miR-1249-5p, mmu-miR-96-5p, Mt2, Spry2, mmu-miR-467b-3p, Arhgap42, Stard3nl, Mir19a, Kcnj11, mmu-miR-27a-3p, Gm14812, Ascc1,
Il2, mmu-miR-466o-5p, Sh3kbp1, Bdkrb1, mmu-miR-450b-5p, Mir3075, Myh9, Zc3hc1, Fzd10os, Mir1892, Tectb, mmu-miR-466p-3p, Mir1931, Snrpc, Psmb8, Anks1b, mmu-miR-431-5p, Patz1, Frmpd3, mmu-miR-653-5p, mmu-miR-874-3p, Gm10433, BC032203, Sall3, Usp31,
Tekt2, Mir6380, 9430019J16Rik, Clec4n, mmu-miR-219-2-3p, mmu-miR-500-3p, Ptch1, Esrra, Sult2b1, Tor4a, mmu-miR-5627-3p, Rlim, Cdx2, Zfp536, mmu-miR-3085-5p, mmu-miR-361-5p, mmu-let-7e-5p, Fuca2, mmu-miR-26b-3p, Atp5mc1, 5031426D15Rik, Mir5115, Mir344i, mmu-miR-489-3p, Fgf1,
Or10a3n, Gorasp2, Cables2, Mir3470b, Gpr39, mmu-miR-598-5p, Kat8, G630093K05Rik, Lyg2, Gas5, mmu-miR-669p-5p, Mir484, Foxi3, Opn5, Jchain, mmu-miR-5107-3p, Mir137, Chd5, Galnt18, 4930545H06Rik, Patj, Pax2, Cdc14a, C130083M11Rik, mmu-miR-504-5p,
Pcbp1, 9330020H09Rik, mmu-miR-3101-5p, Kcnj15, Clp1, mmu-miR-692, mmu-miR-130a-5p, Amer1, mmu-miR-376a-5p, Or5h24-ps1, 4930545E07Rik, mmu-miR-128-2-5p, Lyrm2, Efcab7, Rhot2, Zbtb6, Gadd45g, Dsg2, Mir449b, Mir196a-1, Slc15a5, 2610016A17Rik, Yrdc, Mir449a, mmu-miR-16-5p,
Samd4, Tex52, mmu-miR-139-3p, Mef2d, mmu-miR-5620-3p, mmu-miR-448-3p, Krtap13-22, Lhfpl1, Emb, Elovl2, Tas2r143, Capn3, mmu-miR-3061-5p, Srsf7, Mir669a-1, Mir705, Ugt2a2, Tmem200b, Mir378c, Irf4, mmu-miR-5622-3p, Bend3, Lamtor5, Mir3473b, Setbp1,
Nr2f1os, Zkscan16, mmu-miR-297b-3p, Ear7, Mir5710, Epb41l4a, Insm1, Mir669g, Dll4, Nup153, Abhd15, mmu-miR-500-5p, Wrn, mmu-miR-5615-5p, Mir1187, Nrp2, Kcnv2, Fgl2, mmu-miR-345-5p, Elavl2, Zic3, mmu-miR-15a-5p, Ttc13, mmu-miR-3100-3p, 4930452A19Rik,
mmu-miR-204-3p, Lmo4, St18, mmu-miR-872-3p, Mylip, Sanbr, Mir6411, mmu-miR-3074-5p, mmu-miR-9-3p, Or13c3, mmu-miR-743b-3p, Tapbp, Ndufaf7, mmu-miR-551b-3p, Mzf1, mmu-miR-379-3p, mmu-miR-194-2-3p, Scn4b, Myo6, Lsm3, Mkrn2os, mmu-miR-326-3p, Ebp, Zic4, Cavin2,
Scg2, mmu-miR-471-5p, Arhgap35, Mir343, mmu-miR-7a-1-3p, Atmin, Arpc5, Lrrn1, mmu-miR-344h-5p, mmu-miR-3077-3p, mmu-miR-671-5p, C1galt1, mmu-miR-5619-3p, Scaf1, Mir106a, Ints10, mmu-miR-698-5p, mmu-miR-669h-3p, Slc1a6, Trmt9b, Vpreb3, Rbfox2, Lrrc55, 4930488L21Rik, Tnni2,
Nfix, Rps6ka4, mmu-miR-1186b, Hrh1, Asic1, mmu-miR-218-1-3p, Dkk3, mmu-miR-1929-3p, mmu-miR-3110-3p, Mir6360, Ttc9c, Lef1, Pcdhga9, Grsf1, Fzd10, mmu-miR-677-5p, Polr2a, Mir6385, Tead1, Cand1, mmu-miR-3076-3p, mmu-miR-126-3p, Mir3961, Mir669j, AA545190,
Emilin3, Pparg, mmu-miR-3069-3p, mmu-miR-499-3p, mmu-miR-470-3p, mmu-miR-140-3p, mmu-miR-145a-5p, Cdca2, Mir378b, Mir5120, Lrp4, Psmf1, mmu-miR-20b-3p, Parp8, Ltap1, Mir669c, mmu-miR-382-5p, Dkk1, mmu-miR-100-5p, Fgf20, Stx12, Nox3, mmu-miR-301b-5p, Or5w19, Actg2,
Mir6539, mmu-miR-1843b-3p, Fgf5, mmu-miR-3076-5p, Hnf4g, Lrguk, mmu-miR-467b-5p, Slc6a6, Ppp1r15b, Mon2, Mir451b, Slc8a3, Mir708, Cd79b, mmu-miR-302c-3p, Agbl3, Foxa2, mmu-miR-190b-5p, mmu-miR-3067-3p, Mir709, mmu-miR-698-3p, mmu-miR-328-5p, mmu-miR-126-5p, Adam12, Cobll1,
mmu-let-7f-1-3p, mmu-miR-1948-5p, Or6c3, mmu-miR-3072-3p, mmu-miR-1188-5p, Pou3f1, H2bc3, mmu-miR-883b-3p, Pxk, Rnf141, mmu-miR-24-3p, Mus81, Nmur1, Cpt1c, LOC626410, mmu-miR-467e-3p, Mir688, Zfand6, Or1j4, Sbf2, Nlrx1, Lrtm1, mmu-miR-346-3p, Nkx2-2os, Eps15l1,
Tnp1, Arx, Lpl, Dclre1b, Mir453, Txndc16, mmu-miR-490-5p, Pcdhga3, Tcf7l2, 4930570G19Rik, Atp5mc2, mmu-miR-5097, 1600014C10Rik, C230079O03Rik, H2bc21, Mir216a, mmu-miR-466p-5p, mmu-miR-17-3p, Foxp1, Pmp2, mmu-miR-335-3p, mmu-miR-1247-5p, mmu-miR-5617-3p, 2700069I18Rik, mmu-miR-216a-5p,
Platr8, mmu-miR-125b-2-3p, Thrb, mmu-miR-742-5p, Ppie, mmu-miR-297a-5p, Jazf1, Isl1, mmu-miR-3079-5p, mmu-miR-669k-3p, Mir5123, Evx2, Gm9899, mmu-miR-3063-3p, Mir1962, Lmo1, Cntnap1, Mir6244, Itpkb, Taar6, mmu-miR-129-5p, Mir20b, Cct6b, 1700109H08Rik, Mir503hg,
Cacna1d, mmu-miR-122-3p, Dse, Mir694, Slc4a2, Pcdhb22, Gpm6a, Or55b3, Pou3f4, Mir6373, Atg12, mmu-miR-302d-3p, Gstm5, mmu-miR-208b-3p, Pik3r5, mmu-miR-137-3p, Pgm3, Rasal2, Gm19757, E230016M11Rik, Tmem52, Dip2b, Emp1, Abhd17b, Dlgap1,
Olfm1, Adgra2, Mir3473e, Hoxd8, mmu-miR-3109-3p, Mir3970, Eif1ax, mmu-miR-3082-5p, Pcdha1, mmu-miR-5134-3p, mmu-miR-5619-5p, mmu-miR-743a-5p, Hcar2, Calhm2, Or5ak24, Nras, Zswim6, Tbc1d23, mmu-miR-471-3p, Slc14a2, Nr6a1, Muc5b, Mir1191, Arid5b, Gm4265,
mmu-miR-148a-3p, mmu-miR-574-5p, Ficd, Moxd2, Marf1, Mir6352, C630028M04Rik, Mir5118, Sdhc, E130310I04Rik, mmu-miR-505-5p, Cxcr3, Hdlbp, Epha6, Exoc2, Akap8l, Olfr197, Mir466k, Tgif1, Snord8, Ptx3, mmu-miR-1955-5p, mmu-miR-302a-5p, Kcnip2, Gm20605,
Medag, Vma22, mmu-miR-3074-1-3p, Polg2, mmu-miR-449a-3p, mmu-miR-1198-3p, Crebbp, Dnmt3a, Senp5, mmu-miR-3110-5p, mmu-miR-673-5p, Sox5, Cd248, mmu-miR-1934-3p, Rasgef1b, Ftmt, Mir599, Mir467g, Crisp1, Pttg1ip2, Coq7, Rnf113a2, Ydjc, Fgfr1, mmu-miR-190a-3p,
Mir1901, mmu-miR-433-3p, Gm6416, mmu-miR-338-5p, Or5c1, Ccnd1, Tex2, Enpp2, mmu-miR-216a-3p, Zbtb38, mmu-miR-3092-5p, Prxl2a, Mir6369, Rgs2, mmu-miR-3572-3p, Sgip1, Dcp1b, C1qbp, mmu-miR-130a-3p, Tmem229b, Atp5pb, Des, mmu-miR-133a-5p, mmu-miR-1199-3p, Mir5106,
Marcks, mmu-miR-3093-3p, Onecut2, Slc1a2, mmu-miR-330-3p, Kif24, mmu-miR-152-5p, Mir6382, mmu-miR-15b-5p, Pla2g4d, mmu-miR-152-3p, Htr3b, Mir6237, Sesn3, mmu-miR-200c-5p, Papolg, Prim2, Selenoo, Nek9, Abtb3, Slc12a1, Cabs1, Mir5126, B330016D10Rik, Hoxaas3,
Taok3, Mgll, mmu-miR-125b-5p, Thap3, mmu-miR-673-3p, Dram2, Pafah1b1, mmu-miR-331-3p, Ccdc201, mmu-miR-5618-5p, Reep3, Gm13749, Krtap3-1, 5930438M14Rik, mmu-miR-201-3p, Gm12130, mmu-miR-1306-3p, Coq8a, Pdss2, Mir141, mmu-miR-615-3p, Tmem127, Pacsin3, Rap2c, 2310030G06Rik,
1700028P15Rik, Nif3l1, mmu-miR-125a-3p, Tmem198b, Lum, Psmb2, Sarm1, Il5, Nr3c1, Pcnx1, mmu-miR-668-3p, Gfra3, Cdc42bpa, Nr4a2, Naalad2, Mid1, Sim1, Lce1l, Mllt10, mmu-miR-30a-5p, mmu-miR-574-3p, mmu-miR-1964-5p, mmu-miR-871-3p, 6430710C18Rik, Nmu,
mmu-miR-1843a-5p, mmu-miR-28a-3p, Msra, mmu-miR-146b-5p, Cpxm2, Mcts1, mmu-miR-344c-5p, Dlx6, 4930562C15Rik, mmu-miR-129-2-3p, Nectin1, Gm16497, Zfp217, Grin3a, mmu-miR-365-1-5p, mmu-miR-5626-3p, Plcd1, Plk4, Scgb1a1, 4930548J01Rik, Tbx22, Snora31, Hs3st3b1, Brd1, 4930503B20Rik,
Tex26, Nudt6, Mir763, mmu-miR-100-3p, mmu-miR-770-5p, Kdm3a, mmu-miR-5132-3p, H2ac6, Zdhhc2, Mir17hg, Noa1, Nell1os, H2ac4, Mir6240, Creb3, Cenpq, mmu-miR-708-3p, Cyld, A230073K19Rik, Adgrl3, Dlx6os2, Sem1, mmu-miR-3078-5p, Gm973, Asph,
mmu-miR-468-5p, Lgr4, Cd180, Etv1, mmu-miR-875-3p, Lrrtm2, mmu-miR-744-5p, 9230102K24Rik, Mir3968, Gm10440, Zfp366, Inafm2, Ptpro, Mir6365, Upf3b, Thap12, Mir3064, mmu-miR-300-3p, mmu-miR-19b-2-5p, mmu-miR-155-3p, mmu-miR-466n-5p, mmu-miR-10a-5p, mmu-miR-449c-5p, Trim46, Mir218-1,
Scrt1, Abcb6, Pex12, Hjurp, Tbc1d19, mmu-miR-21a-5p, Edc4, mmu-miR-3078-3p, Plac1, Slc39a13, Mir710, Ccdc71, Kctd1, mmu-miR-30a-3p, Agr2, Rho, Pdlim1, 4930520P13Rik, Fzd3, mmu-miR-1897-3p, Mir451a, mmu-miR-3102-5p, Heg1, mmu-miR-485-3p, Mir200a,
mmu-let-7d-3p, Lrrtm1, Smcr8, mmu-miR-16-1-3p, Plekhh2, mmu-miR-146a-3p, Hoxb8, Zfp697, mmu-let-7c-5p, Tecta, Apbb1, mmu-miR-582-3p, 4930455H04Rik, mmu-miR-5626-5p, Lockd, Maml3, mmu-miR-467d-5p, Gbx2, mmu-miR-216b-3p, Igsf1, Mir592, Xkrx, Mir17, R3hdm4, Appbp2,
mmu-miR-466o-3p, mmu-miR-1943-5p, Rab33a, Tln1, mmu-miR-219-5p, Slc6a5, Mir124a-3, 1110015O18Rik, Heatr9, Golga1, A930024E05Rik, Hoxb5, mmu-miR-466b-3p, Acsl6, Kcnn3, Mir693, Rgs13, Mir6403, Hnf1b, mmu-miR-532-5p, mmu-miR-3102-5p.2-5p, Npas3, Cstad, Shb, mmu-miR-485-5p,
mmu-miR-701-3p, Prrc2a, Pnma1, Sema6a, mmu-let-7b-5p, Cnpy2, Gap43, mmu-miR-183-5p, Akp3, Itpr3, mmu-miR-196a-2-3p, Hoxa10, Mid1ip1, Krt17, Tspan13, Cldn1, Mir6337, mmu-miR-142-3p, mmu-miR-363-3p, Slc9a5, Mir6404, Lonrf1, mmu-miR-26a-5p, mmu-miR-497-5p, Nek3,
mmu-miR-27a-5p, Jade2, Mir1950, Epcip, Dpysl3, Mir6357, Pigp, mmu-miR-6416-3p, Prrx1, mmu-miR-701-5p, H1f1, mmu-miR-186-5p, Trp53inp2, mmu-miR-1199-5p, Oxt, Zfp384, mmu-miR-504-3p, Podxl, mmu-miR-376b-5p, mmu-miR-135a-1-3p, Gfi1b, Cdkl2, mmu-miR-3088-3p, Fam110b, Zbtb18,
Htr6, mmu-miR-503-3p, mmu-miR-466c-3p, Ckmt2, Ttc29, Cited2, Mir6241, Pde1c, Ikzf2, mmu-miR-31-3p, Rilp, mmu-miR-466d-3p, Pcdhgb5, Samd5, Fn1, Or52m2, Hoxa11, Celf3, Or56b35, Mir200c, Eif1, Mir200b, Zbtb10, Gm13375, Scube2,
Mir429, mmu-miR-338-3p, Dock11, Proser1, Pknox2, mmu-miR-6537-3p, Gpt, mmu-miR-1968-5p, Mir6368, mmu-miR-486-5p, mmu-miR-449a-5p, mmu-miR-326-5p, Gm2516, mmu-miR-5621-3p, Tm6sf1, Spmip5, mmu-miR-466n-3p, mmu-miR-466c-5p, Mir1938, mmu-miR-466b-5p, Slc30a1, mmu-miR-196a-1-3p, Mir101a, mmu-miR-136-3p, mmu-miR-133a-3p,
mmu-miR-5129-3p, Rpgrip1l, Mir5121, Gm16548, mmu-miR-1935, Rgs6, Gm19461, mmu-miR-511-3p, mmu-miR-181c-3p, Grap2, Mospd2, mmu-miR-6540-3p, Spred2, Gm10389, Mir20a, mmu-miR-6243, H3f3b, Tmem52b, D630029K05Rik, Or5h25, mmu-miR-3099-5p, Mir327, mmu-miR-128-1-5p, Gm8817, Mir6355,
Entr1, Mir882, mmu-miR-1198-5p, Enpp4, mmu-miR-5618-3p, Ric3, Mir1969, Sp8, Gngt2, Gcnt2, Gm9871, mmu-miR-146a-5p, Rps6ka3, Evi2b, Mir6390, mmu-miR-155-5p, AI427809, Trp53i11, Epc1, 6430411K18Rik, mmu-miR-28a-5p, Or9q1, Mir1963, Cpa4, mmu-miR-344d-3p,
Gnrhr, Gm16793, St3gal2, mmu-miR-3075-5p, mmu-let-7i-3p, Pkhd1, Cdc42se2, mmu-miR-376b-3p, Ddx52, Gpr19, 1700007P06Rik, Tnfrsf9, Dst, Ar, A430035B10Rik, Osgin2, Col1a1, mmu-miR-1966-3p, Tmem19, Mir6351, mmu-miR-493-5p, mmu-miR-669h-5p, Cst9, Hnrnph1, Krt35,
mmu-miR-140-5p, Mir363, Ift70b, Adgrb2, mmu-miR-135a-5p, Mir3969, Or9k2, Mir713, Gon4l, mmu-miR-30b-5p, Steap3, Edc3, mmu-miR-5622-5p, Hspd1, Adra2c, mmu-miR-142-5p, Gsc, Ccn4, Ano7, mmu-miR-429-3p, Sfrp2, Ascl3, Dpy30, Akr1b1, Mir6406,
Tbl1x, Clasp2, mmu-miR-382-3p, mmu-miR-103-3p, Mir496b, Hspb3, Gc, LOC627800, Cavin4, Mir6391, Mrpl54, mmu-miR-370-5p, Myh2, Ear6, mmu-miR-532-3p, Fut9, Tfb2m, Nbr1, Dqx1, Mir6356, mmu-miR-1224-5p, mmu-miR-1930-5p, Robo1, mmu-miR-871-5p, H3c13,
Klhl1, Cdh9, mmu-miR-3096a-5p, Mir682, Tlk1, mmu-miR-3079-3p, Ccdc177, Myh10, Impa1, Ybey, Spmip7, Fcer1g, Oxr1, mmu-let-7c-1-3p, Eif4e3, Cd79a, Trmt13, Bmpr1b, mmu-miR-20b-5p, Myrip, mmu-miR-1894-3p, mmu-miR-3065-3p, mmu-miR-10b-3p, mmu-miR-19a-5p, Mir873b,
mmu-miR-181d-3p, mmu-miR-375-5p, mmu-miR-669p-3p, Mir6339, Omg, mmu-miR-3057-3p, mmu-miR-3082-3p, Gm10677, Nkx2-5, Gemin7, Sptssb, Odz1, Mpz, Zranb1, C8a, Mir707, Mir30f, Pcdha8, mmu-miR-345-3p, mmu-miR-208b-5p, Nefl, P2ry10, mmu-miR-3066-5p, Rem2, Mir5124b,
Eps8l3, Mir3099, mmu-miR-16-2-3p, Slc17a6, Rarg, mmu-miR-137-5p, Polr1a, Cpsf7, Hoxc10, D330023K18Rik, Tcf7, Mir6366, Nfib, Rps4x, mmu-miR-467e-5p, mmu-miR-208a-3p, Lhx3, mmu-miR-1982.1-3p, mmu-miR-876-3p, Tspan18, Habp2, Chl1, Csnk1g1, Spaca9, Slc35d2,
Bcor, Kcnk2, Mir767, Shisa9, Nts, Mir1932, Scn3a, Tent4b, Hmga2, Ubqln4, Grcc10, mmu-miR-6537-5p, Msx1, mmu-miR-1839-3p, Tmco5a, Mir130c, Rpl22, mmu-miR-331-5p, Hoxa11os, Wfikkn2, Mir467h, mmu-miR-211-5p, Abl1, mmu-miR-150-3p, Gpd1,
Gm20063, mmu-miR-652-5p, Tmem168, F2rl1, Ino80dos, mmu-miR-693-3p, Snrpa, Ccdc154, mmu-miR-208a-5p, mmu-miR-466h-3p, Syne1, Myo1b, Il23a, Xkr6, mmu-miR-367-3p, Gpr85, Kirrel2, Spcs1, Ubac1, Dscaml1, Reg3g, Cnksr2, Pcdh9, Med13, Kcnma1,
mmu-miR-3080-3p, mmu-miR-669o-5p, mmu-miR-224-5p, Mir1958, H2bc4, A830019L24Rik, Otud7b, Cdc6, mmu-miR-19a-3p, mmu-miR-181a-5p, 2610306M01Rik, mmu-miR-3106-3p, mmu-miR-99a-5p, Mir1952, BC031361, mmu-miR-139-5p, Gabrb1, Ap1s2, Klk10, Ccer1, mmu-miR-465c-5p, Mir5131, Mir546, Ypel3, Klk1b7-ps,
1600014C23Rik, Ctsk, mmu-miR-211-3p, Zfpm2, mmu-miR-3544-5p, Golim4, Epb41l5, Mir5112, Mterf1b, mmu-miR-133b-5p, H2ac25, mmu-miR-325-5p, Mir6372, Vps13a, Tmem161b, Hmga1, mmu-miR-672-5p, mmu-miR-544-3p, Dbpht2, Gnrh1, Adprhl1, mmu-miR-378a-5p, Acp2, mmu-miR-3102-3p.2-3p, Mir670,
Dlx1as, mmu-miR-181c-5p, mmu-miR-598-3p, Thoc3, mmu-miR-344d-2-5p, mmu-miR-3083-3p, mmu-miR-1249-3p, Pcdhgc4, Gm19782, mmu-miR-5617-5p, 1700029M20Rik, Fbxo28, Mir6375, Meox2, mmu-miR-3057-5p, Mir122, mmu-miR-335-5p, mmu-miR-669d-5p, Bcl9l, mmu-miR-466i-3p, Mir5128, 9330188P03Rik, Mir2136, Ganab, Ift70a2,
Mir669n, Mir1186b, Mir6417, mmu-miR-196b-5p, Map4k4, mmu-miR-434-5p, Atp10b, Mir5046, Trim26, Cnot2, mmu-miR-127-5p, Foxred1, Dlc1, Ccn3, Mir1936, Mrps18a, mmu-miR-18b-5p, mmu-miR-217-5p, Kcnab1, Mideas, mmu-miR-672-3p, Mir1896, Capza2, Rnaseh2a, Ccdc73,
Mitf, Mir6363, Dmgdh, Gm6525, Mir5108, mmu-miR-466e-5p, A930019D19Rik, Dnajc17, mmu-miR-130b-5p, Cdh10, Lingo2, Bspry, Kcne3, Mir6239, mmu-miR-217-3p, Tcaf1, Sap30bp, Phc2, mmu-miR-1934-5p, Slain1os, Calb2, Gpr45, AU022754, Mir6379, Kbtbd12,
Neo1, Gm6936, Nyap2, 2310057M21Rik, Mir718, Mir1907, Kras, Mypn, Bend5, Fan1, Tsc22d3, A630075F10Rik, Csrp3, Ralgps2, Or4m1, Mir6412, mmu-miR-99b-5p, mmu-miR-106a-5p, 2510009E07Rik, Irag1, Xpr1, Celsr2, mmu-miR-466f, Pcdh8, mmu-miR-5132-5p,
Sp2, Mir1898, Ikbkb, Mir6414, mmu-let-7d-5p, Gm12830, S100a4, Zfp13, H2ac20, Trpm3, Fbxl7, Tug1, Gsx2, Galnt14, Mir687, mmu-miR-883a-3p, Mir717, Dgka, Casp4, mmu-miR-200c-3p, Sstr1, Dlx3, Lamp5, mmu-miR-127-3p, Cadm1,
Ank2, Fundc1, Cntn4, Rdh7, Dll1, Ubl3, Mir3967, Zdhhc9, Fos, Ttll6, mmu-miR-218-5p, Crbn, Mir6410, mmu-miR-134-5p, Mir5124a, Mir7-1, mmu-miR-667-5p, Izumo1, Klhl13, Kti12, Kdm2b, mmu-miR-322-3p, A930017M01Rik, Ldb2, Parp2,
mmu-let-7b-3p, mmu-miR-5107-5p, Phf3, Ptprz1, Bmp5, Tex15, Clns1a, Slc6a20b, Cxcr2, Mtg2, 1700034P13Rik, Gm20604, Mir1942, Gnat3, 5430428K19Rik, Spaar, mmu-miR-6416-5p, Qars1, mmu-miR-669c-3p, Tomm40, Btf3, Lmo3, Mir1906-1, Ndufa8, Pdzph1,
Ttc19, mmu-miR-3086-3p, Serpina1e, mmu-miR-330-5p, Vwc2l, Tkfc, Dab2, Rab2a, Mir804, Rel, Celrr, Ppp2r1a, mmu-miR-1188-3p, Mir92-1, Cenpi, mmu-miR-379-5p, Kmt2a, Polm, Mir6394, Pitx2, A830009L08Rik, Mir6349, Kit, Hoxc4, Bhlhe41,
mmu-miR-3096a-3p, Chchd7, Adrb2, Vti1b, mmu-miR-143-3p, mmu-miR-680, Dlg2, Mir3083, mmu-miR-122-5p, mmu-miR-411-3p, mmu-miR-3109-5p, mmu-miR-5115, Snx13, Mir139, 5730405O15Rik, Magel2, mmu-miR-297b-5p, mmu-miR-465a-3p, mmu-miR-101a-5p, Tom1, B3galt1, mmu-miR-320-3p, mmu-miR-3572-5p, mmu-miR-153-3p, mmu-miR-196b-3p,
Phf6, Spop, mmu-miR-683, E130102H24Rik, mmu-miR-3094-5p, mmu-miR-125a-5p, Itgal, A630012P03Rik, mmu-miR-743b-5p, Slc24a2, 1700036G14Rik, Mir19b-2, mmu-miR-99a-3p, Ankib1, mmu-miR-1966-5p, Rplp2-ps1, Gm6644, Mir1903, mmu-miR-693-5p, Pcdha11, Bdnf, mmu-miR-136-5p, Tceal7, Id2, mmu-miR-499-5p,
Fzd2, A230072C01Rik, 6720468P15Rik, Mtrex, Tnfaip8, Hmga1b, mmu-miR-770-3p, Cpeb4, Acyp2, mmu-miR-3099-3p, mmu-miR-187-5p, Runx2, mmu-miR-1b-3p, Ppp1r13b, Kcnd1, Nefm, mmu-miR-467a-3p, Gpbp1, mmu-miR-466f-3p, mmu-miR-5624-3p, Pygo1, Nkx2-2, mmu-miR-17-5p, Asb18, Pura,
BC016579, mmu-miR-5623-5p, mmu-miR-1955-3p, 4933430M04Rik, Hic2, Bco2, mmu-miR-3066-3p, Cptp, Cyb561d2, Snora81, Asxl1, Tanc1, mmu-miR-1843a-3p, Ghrhr, A730008H23Rik, Zfp282, Dlx6os1, Fes, Mir3964, mmu-miR-18a-5p, mmu-miR-466f-5p, Pmp22, Or52e5, Gata3un, Os9,
mmu-miR-877-3p, Rian, Nkx6-1, Scd3, 1700061F12Rik, Amelx, mmu-miR-216b-5p, Gria1, mmu-miR-466h-5p, Lyzl1, mmu-miR-185-3p, Setd1b, Tmem222, mmu-miR-465b-3p, Mtbp, Brd10, Mir92-2, mmu-miR-1196-3p, mmu-miR-466d-5p, mmu-miR-18a-3p, mmu-miR-26a-2-3p, Mir99ahg, Phactr1, H2bc26, Gm16551,
Mir6377, mmu-miR-668-5p, mmu-miR-470-5p, Mir1945, Cdk2, mmu-miR-5134-5p, Mir1195, Abhd13, mmu-miR-3059-5p, Mir5709, Smim30, mmu-miR-1251-3p, mmu-miR-3080-5p, Ubqlnl, Stat2, Unc5c, mmu-miR-652-3p, Tle5, mmu-miR-670-3p, Zfp821, 8430436N08Rik, Lcn8, Evx1os, mmu-miR-299a-3p, Ccn1,
mmu-miR-3081-5p, Sh3yl1, mmu-miR-431-3p, Spi1, Pou2f3, Smad3, Or5h23, Il1rapl1, Rab39a, Ldlrad3, Atp2a2, Cpt1b, mmu-miR-671-3p, Mss51, Arhgap20, mmu-miR-452-5p, Camkv, mmu-miR-760-5p, mmu-miR-200b-5p, Rnf220, mmu-miR-361-3p, Tbx6, Csf3, Itga1, Pcdhb5,
Zfx, Mbp, Mir6358, Kbtbd11, Ptpru, mmu-miR-542-5p, Tmem236, Mir695, Pgcka1, mmu-miR-669a-5p, Mir6378, mmu-miR-486-3p, Fzd4, Pik3r3, Mir6383, mmu-miR-883b-5p, mmu-miR-153-5p, mmu-miR-367-5p, Med24, Upk2, Myf5, Enox1, mmu-miR-592-5p, Mir5098, Rflnb,
Zfp148, Pcdhgb2, Mustn1, mmu-miR-374c-3p, mmu-miR-185-5p, mmu-miR-450a-1-3p, mmu-miR-6540-5p, Macf1, mmu-miR-509-3p, Mir6402, Mir5135, Ctbp2, mmu-miR-5624-5p, Frmpd4, Mir568, Sdc2, mmu-miR-3064-5p, Rbm46os, mmu-miR-3064-3p, mmu-miR-455-5p, Mir1893, Cdc20, Cript, AK010878, Ehf,
Gal3st1, 1700030L20Rik, R3hdm2, Ppm1e, mmu-miR-3112-3p, Kif4, Wdfy3, Or5al5, Mir32, Zfp385a, Mir126a, mmu-miR-802-5p, mmu-miR-7a-5p, mmu-miR-708-5p, mmu-miR-3544-3p, Mir9-2hg, LOC626049, mmu-miR-5620-5p, Mitd1, Mir6338, Cald1, BC051226, mmu-miR-741-5p, Cd151, Ccdc89,
mmu-miR-505-3p, Mir19b-1, Trim9, mmu-miR-6392-3p, Cntrob, Ntm, mmu-miR-344c-3p, mmu-miR-297c-5p, 4632427E13Rik, Uros, 4930572O13Rik, Nde1, mmu-miR-210-5p, 4930563E18Rik, mmu-miR-677-3p, mmu-miR-669a-3-3p, Lsamp, Dlst, mmu-miR-669d-2-3p, 4930434J06Rik, mmu-miR-542-3p
